Disease: Opticospinal Multiple Sclerosis
Species: Rattus norvegicus
Database: Rat Genome Database disease ontology annotations
Identifier: DOID:9006089
Synonyms: Opticospinal MS; Optic-Spinal MS; Optic-Spinal Multiple Sclerosis
Parent terms: is a multiple sclerosis
Evidence codes: ISO sequence orthology

Genes annotated directly (1):
- Aqp4 (aquaporin 4): ISO PMID:17468440
